# regulation of multicellular organismal process

Organism: Drosophila melanogaster
Source: Gene Ontology annotations
Aspect: biological process
Further genes annotated only to more specific terms: 615
Evidence codes: IEA electronic annotation

Any process that modulates the frequency, rate or extent of a multicellular organismal process, the processes pertinent to the function of a multicellular organism above the cellular level; includes the integrated processes of tissues and organs.

Genes annotated directly: involved in, IEA (10):
bt cue Dad exp ft Ns1 reb Ser sli sls

Identifier: GO:0051239
Parent terms: is a regulation of biological process
Regulates: regulates multicellular organismal process
Child terms with annotated genes: regulation of cytokine production (7); regulation of epithelial cell migration (52); regulation of hemocyte proliferation (40); regulation of multicellular organism growth (48); regulation of system process (70); regulation of hemocyte differentiation (25); regulation of salivary gland boundary specification (8); regulation of organ growth (38); regulation of behavior (117); regulation of cell activation (1); positive regulation of multicellular organismal process (214); negative regulation of multicellular organismal process (184); regulation of ovulation (3); regulation of morphogenesis of a branching structure (2); regulation of imaginal disc-derived wing vein specification (5); regulation of embryonic pattern specification (1); regulation of vitellogenesis (1); regulation of transcytosis (1); regulation of oogenesis (3); regulation of germ cell proliferation (5); regulation of determination of dorsal identity (1); regulation of multicellular organismal development (283); regulation of stem cell population maintenance (5)
